mitochondrial nucleoid
Drosophila melanogaster, Gene Ontology annotations

The region of a mitochondrion to which the DNA is confined.

Identifier: GO:0042645
Parent terms: is a nucleoid; is a intracellular membraneless organelle; part of mitochondrial matrix
Child terms with annotated genes: mitochondrial chromosome (2)
Aspect: cellular component
Evidence codes: IBA biological aspect of ancestor; IDA direct assay; IEA electronic annotation; ISS sequence or structural similarity

Genes annotated directly (14):
- bor (belphegor): located in, IEA
- CG14450 (uncharacterized protein): is active in, IBA | located in, ISS
- CG2124 (uncharacterized protein): located in, ISS
- CG3408 (uncharacterized protein): located in, ISS
- CG46459 (uncharacterized protein): located in, IEA
- CrebA (Cyclic-AMP response element binding protein A): is active in, IDA PMID:37144466
- Jig (Jig): is active in, IDA PMID:37144466
- mtDNA-helicase (mitochondrial DNA helicase): located in, ISS; IEA
- mtSSB (mitochondrial single stranded DNA-binding protein): is active in, IBA
- POLDIP2 (Polymerase (DNA-directed), delta interacting protein 2): is active in, IBA | located in, ISS
- PolG1 (DNA polymerase gamma subunit 1): located in, IDA PMID:28318978
- PolQ (DNA polymerase theta): is active in, ISS
- RNaseZ (Ribonuclease Z): located in, ISS
- Top3alpha (Topoisomerase 3alpha): located in, IDA PMID:20308575
